Disease: Albuminuria
Species: Homo sapiens
Database: DisGeNET, all sources
UMLS: C0001925
Class: Finding

Score 0.3 or more (24):
- ACE (angiotensin I converting enzyme)
- INS (insulin)
- AGT (angiotensinogen)
- CASP1 (caspase 1)
- CD38 (CD38 molecule)
- CP (ceruloplasmin)
- GPC5 (glypican 5)
- GNAQ (G protein subunit alpha q)
- IL6 (interleukin 6)
- LEPR (leptin receptor)
- NCK1 (NCK adaptor protein 1)
- NPHS1 (NPHS1 adhesion molecule, nephrin)
- PTGS2 (prostaglandin-endoperoxide synthase 2)
- REN (renin)
- SOD2 (superoxide dismutase 2)
- TNF (tumor necrosis factor)
- NPHS2 (NPHS2 stomatin family member, podocin)
- NCK2 (NCK adaptor protein 2)
- PYCARD (PYD and CARD domain containing)
- TSLP (thymic stromal lymphopoietin)
- MIR130A (microRNA 130a)
- MIR145 (microRNA 145)
- MIR155 (microRNA 155)
- MIR424 (microRNA 424)

Score 0.1 to 0.3 (46):
AGER, ALB, CASR, CSF1, CTSB, CTSL, CYP11B1, EDN1, LRP2, SPP1, TRPC3, TRPC6, SH2B3, PDPN, RAB38, AHR, AQP7, COL4A4, CPS1, FUT1, GALT, MYL3, PEX1, CUBN, NRXN1,
SNX17, USP3, CWC27, CCT2, NMU, MAPKBP1, AK5, ARL15, CHD7, SLC19A4P, BAHCC1, SHROOM3, AFG2B, SBF2, LRMDA, ADO, FBXL20, ICA1L, LINC00862, HOTTIP, LINC02752

Score below 0.1, mostly text-mined (6):
ADD1 DCN CCL2 CCL5 SELP VEGFA
